GO term: positive regulation of voltage-gated calcium channel activity
Species: Danio rerio
Database: Gene Ontology annotations
Description: Any process that activates or increases the frequency, rate or extent of voltage-gated calcium channel activity.
Identifier: GO:1901387
Synonyms: activation of depolarization-activated voltage gated calcium channel activity; activation of depolarization-activated voltage-gated calcium channel; activation of depolarization-activated voltage-gated calcium channel activity; activation of voltage gated calcium channel activity; activation of voltage-dependent calcium channel activity; activation of voltage-gated calcium ion channel activity
Parent terms: is a regulation of voltage-gated calcium channel activity; is a positive regulation of cation channel activity
Aspect: biological process
Evidence codes: ISS sequence or structural similarity

Genes annotated directly (1):
- stac3 (SH3 and cysteine rich domain 3): involved in, ISS
